negative regulation of complement activation
Candida tropicalis MYA-3404, Gene Ontology annotations

Any process that stops, prevents, or reduces the frequency, rate or extent of complement activation.

Identifier: GO:0045916
Synonyms: down regulation of complement activation; down-regulation of complement activation; downregulation of complement activation; negative regulation of complement cascade
Parent terms: is a negative regulation of immune effector process; is a negative regulation of humoral immune response; is a regulation of complement activation
Regulates: negatively regulates complement activation
Aspect: biological process
Evidence codes: IEA electronic annotation

Genes annotated directly (1):
- PRA1 (Pra1p): acts upstream of or within, IEA
